GO term: beta-ketoacyl-acyl-carrier-protein synthase III activity
Species: Arabidopsis thaliana
Database: Gene Ontology annotations
Description: Catalysis of the reaction: acetyl-CoA + malonyl-[acyl-carrier protein] = acetoacyl-[acyl-carrier protein] + CoA + CO2.
Identifier: GO:0033818
Parent terms: is a acyltransferase activity, transferring groups other than amino-acyl groups
Aspect: molecular function
Evidence codes: IBA biological aspect of ancestor; IEA electronic annotation

Genes annotated directly (1):
- KAS III (3-ketoacyl-acyl carrier protein synthase III): enables, IEA; IBA
